Organism: Homo sapiens
Source: Harmonizome dataset GO Molecular Function Annotations 2023
Set type: molecular function
Association: gene-molecular function associations from curated gene annotations
Measurement: association by literature curation

Genes (17):
CYP1A1, CYP2A13, CYP2A6, CYP2A7, CYP2B6, CYP2C18, CYP2C19, CYP2C8, CYP2C9, CYP2E1, CYP2F1, CYP2J2, CYP2S1, CYP4A11, CYP4A22, CYP4F12, CYP4F2

Gene list: arachidonic acid monooxygenase activity
Catalysis of the incorporation of one atom from molecular oxygen into arachidonic acid and the reduction of the other atom of oxygen to water. (Gene Ontology, GO_0008391)
Link: http://amigo.geneontology.org/amigo/term/GO:0008391
